Organism: Homo sapiens
Source: DSigDB
Evidence: approved drug, ChEMBL activity

Targets (3):
- ABCC1 (ATP binding cassette subfamily C member 1 (ABCC1 blood group))
- ABCC2 (ATP binding cassette subfamily C member 2)
- ABCC3 (ATP binding cassette subfamily C member 3)

Compound: Emtricitabine
